# triose-phosphate isomerase activity

Organism: Caenorhabditis elegans
Source: Gene Ontology annotations
Aspect: molecular function
Evidence codes: IBA biological aspect of ancestor; IEA electronic annotation

Catalysis of the reaction: D-glyceraldehyde 3-phosphate = dihydroxyacetone phosphate.

Genes annotated directly (1):
- tpi-1 (Triosephosphate isomerase): enables, IEA; IBA

Identifier: GO:0004807
Parent terms: is a intramolecular oxidoreductase activity, interconverting aldoses and ketoses
